# GOBP_NUCLEAR_MIGRATION_ALONG_MICROTUBULE

Organism: Homo sapiens
Source: MSigDB 2026.2.Hs, GO biological process

nuclear migration along microtubule

Members (7):
- SUN1 (Sad1 and UNC84 domain containing 1)
- SUN2 (Sad1 and UNC84 domain containing 2)
- TRIM58 (tripartite motif containing 58)
- DCTN2 (dynactin subunit 2)
- TMEM201 (transmembrane protein 201)
- ACTR1B (actin related protein 1B)
- ACTR1A (actin related protein 1A)

Exact source: GO:0030473
